spermatid development (GO:0007286)
Rattus norvegicus, miEAA, GO Annotations indirect mature

microRNAs (2):
- rno-miR-132-5p
- rno-miR-193b-3p
